microRNA set: CACCAGG
Species: Homo sapiens
Database: miEAA, miRBase Seed family mature

microRNAs (1):
hsa-miR-4733-3p
